# biotin import across plasma membrane

Organism: Macaca mulatta
Source: Gene Ontology annotations
Aspect: biological process
Evidence codes: IEA electronic annotation

The directed movement of biotin from outside of a cell, across the plasma membrane and into the cytosol.

Genes annotated directly (2):
- SLC5A6 (solute carrier family 5 member 6): involved in, IEA
- SLC27A1 (solute carrier family 27 member 1): involved in, IEA

Identifier: GO:1905135
Synonyms: biotin import into cell
Parent terms: is a biotin transport; is a vitamin transmembrane transport; is a import across plasma membrane; is a carboxylic acid transmembrane transport
